organelle assembly (GO:0070925)
Caenorhabditis elegans, WormEnrichr library GO Biological Process AutoRIF

Set type: genes linked to the term through PubMed papers that mention both

Genes (169):
syg-2, sas-4, unc-98, snx-1, ifb-2, dyf-19, syd-2, nra-2, laf-1, mec-4, ric-3, mec-10, spd-3, gld-2, lgg-1, oma-1, ima-3, glr-2, unc-54, rsy-1, rab-7, glr-1, prx-1, nuaf-3, nca-2,
sao-1, sir-2.4, unc-52, sas-6, knl-1, elks-1, gck-1, pat-10, plk-2, hgrs-1, alfa-1, cyb-3, dyn-1, kri-1, isp-1, cdk-1, hcp-3, ain-1, wago-4, ife-1, rpm-1, cdt-1, deps-1, tin-9.1, CYTB,
nuaf-1, unc-77, smg-6, glr-5, snx-3, mdf-1, unc-78, rme-2, lin-41, vps-35, unc-27, rme-8, mif-3, nab-1, cul-4, maco-1, pkc-3, ima-2, exos-4.1, lig-4, pxl-1, mei-1, hsf-1, hmp-1, ess-2,
sas-1, unc-97, nra-4, sec-16A.1, glh-2, xbp-1, atf-6, rde-4, syd-1, spn-4, zyg-1, mec-2, swsn-2.2, mut-16, smg-4, tgn-38, drh-3, cdc-42, dhc-1, mbk-2, unc-116, erm-1, lmn-1, cdc-6, unc-10,
ima-1, mrck-1, mel-28, air-2, glh-3, oma-2, mel-26, unc-16, ego-1, let-413, toca-2, arf-6, rrf-1, ajm-1, glh-1, tomm-7, bicd-1, disl-2, dlg-1, sas-5, syg-1, pgl-1, eral-1, pek-1, npp-15,
atx-2, vab-10, sma-6, par-6, glh-4, tin-10, dlk-1, meg-1, pptr-1, che-10, poml-1, fbf-1, tfg-1, rme-1, egl-19, dyf-11, hal-3, unc-5, supr-1, him-10, daf-4, pat-12, ddp-1, cgh-1, exos-3,
cls-2, spd-2, let-711, spe-44, ham-3, toca-1, prx-5, cki-1, fzy-1, mec-6, acs-7, wve-1, aip-1, ehs-1, rab-5, daf-16, smg-1, htp-1, sun-1
